Set: hsa-miR-548ai
Species: Homo sapiens
Database: Harmonizome dataset TargetScan Predicted Conserved microRNA Targets
Link: http://www.targetscan.org/cgi-bin/targetscan/vert_70/targetscan.cgi?mirg=hsa-miR-548ai
Set type: microRNA
Association: target gene-microRNA associations predicted using conserved miRNA seed sequences
Measurement: association by computational motif search

Genes (318):
NELL2, FAM89A, GALNT7, CEP97, CDS2, EHBP1, DTL, EPHB1, CTNNA1, MYCBP, EFEMP1, DNMT3B, WDR17, RAPGEF5, ZNF362, MCMBP, SASS6, PIAS1, HNRNPA2B1, ANKRD50, SLC25A40, AMMECR1, PWP1, LCOR, GSE1,
RSKR, ITPK1, ZNF777, CUL5, ITPR3, IRS2, PCMT1, PCMTD1, PPP3R1, MIER1, TMEM255A, TET3, PELI2, SMNDC1, LMO4, BICD2, SON, RORA, RGS9BP, SUN1, RNF216, CDC27, ACVR2B, AFDN, KCMF1,
TCAF1, BCL11B, SNX6, UBE2F, ABHD2, RARB, FGF11, EIF2S3, ANKRD17, ADGRG2, DENND1A, MRO, BACH2, TMEM178B, MED21, PUM2, NIPA2, DDX19B, RASAL2, CSTF1, TPM3, CIT, PITPNA, ZNF770, MAP2,
DICER1, HACD3, PCYT1B, CHODL, FAM91A1, RGL1, UBE2E3, PTPRF, ADGRG7, PSMD7, ARG2, HPS3, FHDC1, MBNL3, KDM2B, APPBP2, USP42, HOMEZ, TFAM, PCNX1, C1orf174, RIOX1, INSIG1, ABHD10, ZFX,
USF3, MATN2, PCDH18, SMIM21, MEIS2, RHOA, UHRF2, ANKRD13A, DNAAF9, TSPAN5, BTBD7, UBE2Q1, FZD5, PAK2, EVI5, SPATS2, GNB4, CNST, TRIR, IL17RD, OTUD6B, PKNOX1, EGR2, TBC1D12, NEGR1,
ATP2B1, FBXO21, FTH1, PGCKA1, TTC28, RBM14-RBM4, RBM4, HOXC8, SCN7A, PCK1, CARF, SYT11, ZHX2, AMFR, POLD3, ZDHHC21, MAN1A1, METAP2, PMEPA1, WNK1, PANK1, CSNK1G1, TNKS2, EZR, VEZF1,
EREG, NFYB, PPARGC1B, MAML3, PTBP2, PHF20, CALM1, STX6, EGR3, ZNF280D, NEUROD2, SOX9, ACKR3, PATL1, PTEN, PIK3C2B, F13A1, SDK2, RNGTT, EBF1, PSD3, KLHL24, NOL4L, UBP1, DCANP1,
HSPA4L, MPRIP, DENND1B, DUSP6, PPM1A, PLPPR4, GPM6B, HNRNPA3, INSM1, ZCCHC2, CPEB3, KDM7A, GPC6, PRKCH, NEUROD1, RSU1, RABL3, VAPA, TMEM229A, ULK2, SMG1, BIRC6, MEF2C, YPEL1, OSBPL11,
CEP350, SLC4A7, CAPN6, RIC1, CPEB2, GDNF, IPO8, DLEU7, GREM2, EXOC5, GAB1, TENT4A, DCP2, RAB10, OGT, HOXA3, KCNMA1, ADGRL2, TRIM39, CASK, FBXO34, USP34, CYRIA, CCNG2, UBE2E1,
PRP4K, PTER, UBE2K, TBC1D20, SPOPL, DLGAP3, LIMCH1, SSH2, TIFAB, CAMK2N2, SPPL3, CHL1, CMTM4, PURB, ZDHHC2, PRRC2B, ATF7, HELZ, CCDC88A, EIF4EBP2, PHAX, ZSCAN29, TNRC6A, RETREG2, IKBKE,
OPN5, DNAJC6, UBE2W, RAB5B, KREMEN1, RPS6KB1, SLC38A1, BCL6B, AGFG1, ELAVL1, ZIC1, BCL2, FAM76A, STK35, EIF4E3, LINC03122, CYBRD1, EML1, CELF2, PCGF5, ZEB2, CDH6, ARID5B, RBMS2, PRDM16,
FOXP2, NR1D2, PTCHD1, GRM1, PHF6, CNOT6L, APOLD1, LRATD1, PRTG, STRN, SP3, BNC2, AFF4, ZFAND5, PHIP, FAM110B, LPP, LINC02898, TENM1, ERBB4, LIN54, MYT1L, BCL2L11, CDON, ARNT,
SLC25A36, CACNA1C, TMED5, SMAD2, SAMD5, GK5, SYNPO2, C1GALT1, GRIN3A, KLF12, ZNF275, GATAD2B, MTF1, AAK1, FBXL20, PLXNA2, ATXN1, COX15
